regulation of generation of precursor metabolites and energy (GO:0043467)
Drosophila melanogaster, FlyEnrichr library GO Biological Process 2018

Set type: genes annotated to a Gene Ontology biological process

Genes (11):
Gbs-70E, Dg, COX7A, MED27, EcR, Hr96, Lrpprc2, Tspo, N, COX7AL, COX7AL2
